Organism: Gallus gallus
Source: Gene Ontology annotations
Aspect: biological process
Evidence codes: IBA biological aspect of ancestor; IEA electronic annotation

Genes annotated directly (3):
- MFSD12 (major facilitator superfamily domain containing 12): involved in, IBA; IEA
- SLC1A1 (solute carrier family 1 member 1): involved in, IEA
- SLC1A2 (solute carrier family 1 member 2): involved in, IEA

GO term: L-cysteine transmembrane transport
The directed movement of L-cysteine across a membrane.
Identifier: GO:1903712
Parent terms: is a L-cysteine transport; is a L-alpha-amino acid transmembrane transport
